Gene set: common atrioventricular valve
Species: Mus musculus (genes given as human orthologs)
Database: Harmonizome dataset MPO Gene-Phenotype Associations
Description: the presence of a single atrioventricular valve instead of both a mitral and tricuspid valve, most commonly due to incomplete or failure of fetal atrioventricular canal septation (Mammalian Phenotype Ontology, MP_0010607)
Link: http://www.informatics.jax.org/searches/Phat.cgi?id=MP:0010607
Set type: phenotype
Association: gene-phenotype associations from phenotyping studies of knockout mice
Measurement: association by various assays depending on phenotype

Genes (10):
- CCN1 (cellular communication network factor 1)
- CITED2 (Cbp/p300 interacting transactivator with ED-rich tail 2)
- DNAH11 (dynein axonemal heavy chain 11)
- DNAH5 (dynein axonemal heavy chain 5)
- GATA4 (GATA binding protein 4)
- GJA5 (gap junction protein alpha 5)
- GPC3 (glypican 3)
- PITX2 (paired like homeodomain 2)
- PKD1 (polycystin 1, transient receptor potential channel interacting)
- ZFPM2 (zinc finger protein, FOG family member 2)
